# FAAP100

Organism: Homo sapiens
Source: miEAA, miRTarBase mature

microRNAs (3):
- hsa-miR-186-5p
- hsa-miR-423-3p
- hsa-miR-744-5p
